# cfa-miR-889

Organism: Canis lupus familiaris
Source: miRDB v6.0
Method: targets predicted by MirTarget, scored from 50 to 100; a score above 80 is most likely real

Predicted targets, score 80 to 90 (93):
ABHD17B, AHR, APLN, ATAD5, BLOC1S4, C1QTNF7, CAPRIN1, CBLL1, CCNG2, CEP97, CHST7, CLDN8, CLIC5, CNTN4, COL6A6, CRLS1, DCPH1, DDX60, DHRS7, DSE, EEA1, EIF3J, EPRS1, ERBB4, EVI5,
FAM219A, FAM91A1, FGD4, FGFR2, FLI1, FNDC1, FSD2, HIF1A, HMGN1, HSPA14, KCND2, KCTD5, KIF18A, KIF3A, KLHL24, MAGI3, MANSC1, MARCHF6, MTF2, MYZAP, NCOA4, NEDD1, NEGR1, NHLRC2, NIPA1,
PABIR2, PAFAH2, PLSCR4, PPARG, PROX1, PTPRB, RASSF8, RBM27, RC3H2, RCE1, RHCE, SATB2, SCAI, SEC24A, SLC12A6, SLC38A2, SLC5A8, SMU1, SNX10, SNX6, SPOPL, SRP68, STK17B, STOM, SYAP1,
TBX18, TCEAL8, THUMPD2, TLK1, TMED5, TMEM151A, TMEM161B, TMEM33, TMF1, TMX3, TNFSF13, TOMM70, UGDH, UHMK1, UNC5CL, USP6NL, ZC3H12C, ZZZ3

Predicted targets, score 90 to 100 (39):
LRRC19, VPS54, PTAR1, COL2A1, ZBED8, ENOX1, SLC39A9, KLHL5, KPNA1, LSM3, MAPKAP1, TMEM182, HACE1, VPS25, TRPS1, ITPRIPL2, WDR43, CCDC141, MCMBP, TMTC1, NFAT5, RB1CC1, CITED2, WTAP, APPL1,
LOC487177, SEPTIN10, ENY2, RERGL, ABI1, CDKN2AIP, PRPS2, MTFR1L, FAM174A, DDX3X, PKIA, MARK3, VBP1, ANKRD12

Transcript models since retired from RefSeq, score 80 or more (160):
XM_014115699, XM_014108757, XM_005637456, XM_005637451, XM_005637448, XM_014110437, XM_005632011, XM_014120795, XM_014119795, XM_005623845, XM_014108265, XM_014115882, XM_014108256, XM_005626705, XM_014112586, XM_005619810, XM_537301, XM_005636674, XM_860879, XM_014111901, XM_014108580, XM_536142, XM_537432, XM_005619471, XM_534245,
XM_005636709, XM_005620767, XM_014121656, XM_005638058, XM_005626866, XM_005623081, XM_544134, XM_005628793, XM_005633764, XM_014117397, XM_014111599, XM_005615551, XM_005636704, XM_005640825, XM_014112790, XM_014118916, XM_005621922, XM_014110602, XM_005626522, XM_014117068, XM_544260, XM_014111107, XM_005637445, XM_005626523, XM_005621915,
XM_005636994, XM_014122785, XM_014108257, XM_005639913, XM_014118592, XM_005621914, XM_014111900, XM_014108244, XM_005619566, XM_005621919, XM_014108264, XM_014108555, XM_005632014, XM_003639977, XM_005620152, XM_014117396, XM_014112587, XM_005624676, XM_014108836, XM_537978, XM_014112584, XM_005615576, XM_005637462, XM_014108832, XM_005637455,
XM_005633924, XM_005637454, XM_005636944, XM_005620153, XM_005619809, XM_005623718, XM_005638060, XM_014108263, XM_014109415, XM_005637449, XM_014110079, XM_005637450, XM_014121106, XM_014121657, XM_005625356, XM_005630066, XM_014108756, XM_014112588, XM_005641194, XM_014114843, XM_005629432, XM_005618628, XM_005615681, XM_850350, XM_014120762,
XM_014110125, XM_014108260, XM_005640363, XM_014108262, XM_005637446, XM_014119555, XM_014108755, XM_854453, XM_014108266, XM_014110910, XM_005626519, XM_005618571, XM_005620768, XM_014108261, XM_005619811, XM_014108258, XM_014112589, XM_005617148, XM_014108259, XM_005623846, XM_005622059, XM_005623842, XM_014117059, XM_014117395, XM_005641118,
XM_014110133, XM_005632013, XM_014120567, XM_538149, XM_005633919, XM_014112585, XM_014106954, XM_005637973, XM_005641117, XM_858096, XM_005622432, XM_005632012, XM_014121658, XM_014118591, XM_005638062, XM_005617772, XM_005626521, XM_005621925, XM_538081, XM_014108754, XM_005637447, XM_005634546, XM_005626520, XM_005631964, XM_014110134,
XM_005618573, XM_851678, XM_005618617, XM_005639668, XM_544702, XM_014110243, XM_014122707, XM_005637140, XM_005631743, XM_014111109
